Phenotype: Abnormal circulating zinc concentration
Species: Homo sapiens
Database: Human Phenotype Ontology gene annotations
Description: Any deviation from the normal concentration of zinc in the blood circulation.
Identifier: HP:0008277
Synonyms: Abnormal blood zinc concentration; Abnormal zinc(2+) level; Abnormality of zinc homeostasis
Parent terms: is a Abnormal circulating transition element cation concentration
Child terms with annotated genes: Increased serum zinc (2); Decreased serum zinc (6)

Genes with this phenotype in their diseases (1):
- SLC39A8 (solute carrier family 39 member 8): SLC39A8-CDG (ORPHA:468699, very frequent)

Further genes annotated to more specific terms (8):
- MMP1 (matrix metallopeptidase 1)
- COL7A1 (collagen type VII alpha 1 chain)
- SLC39A4 (solute carrier family 39 member 4)
- PSTPIP1 (proline-serine-threonine phosphatase interacting protein 1)
- SLC7A7 (solute carrier family 7 member 7)
- MBTPS1 (membrane bound transcription factor peptidase, site 1)
- IARS1 (isoleucyl-tRNA synthetase 1)
- SLC30A2 (solute carrier family 30 member 2)
